# KEGG_ARRHYTHMOGENIC_RIGHT_VENTRICULAR_CARDIOMYOPATHY_ARVC

Organism: Homo sapiens
Source: MSigDB 2026.2.Hs, KEGG legacy pathways

Arrhythmogenic right ventricular cardiomyopathy (ARVC). Arrhythmogenic right ventricular cardiomyopathy (ARVC) is an inherited heart muscle disease that may result in arrhythmia, heart failure, and sudden death. The hallmark pathological findings are progressive myocyte loss and fibrofatty replacement, with a predilection for the right ventricle. A number of genetic studies have identified mutations in various components of the cardiac desmosome that have important roles in the pathogenesis of ARVD/C. Disruption of desmosomal function by defective proteins might lead to death of myocytes under mechanical stress. The myocardial injury may be accompanied by inflammation. Since regeneration of cardiac myocytes is limited, repair by fibrofatty replacement occurs. Several studies have implicated that desmosome dysfunction results in the delocalization and nuclear translocation of plakoglobin. As a result, competition between plakoglobin and beta-catenin will lead to the inhibition of Wnt/beta-catenin signaling, resulting in a shift from a myocyte fate towards an adipocyte fate of cells. The ryanodine receptor plays a crucial part in electromechanical coupling by control of release of calcium from the sarcoplasmic reticulum into the cytosol. Therefore, defects in this receptor could result in an imbalance of calcium homeostasis that might trigger cell death.

Members (74):
CTNNB1, ITGA11, CACNG1, DSP, ITGB1, LMNA, CACNA1S, DMD, CACNB3, CACNA2D1, SGCD, GJA1, CTNNA1, ITGB7, CACNA1F, ITGAV, CACNA1C, ACTN3, CACNG5, ACTN1, TCF7L2, CTNNA3, ITGB4, ACTB, SGCG,
ITGA7, ATP2A2, TCF7, CACNB1, CACNB4, TCF7L1, ITGB5, DES, ITGA10, ITGA3, CACNG3, PKP2, CACNG7, ITGA8, CDH2, SLC8A1, ITGA2, CACNB2, ACTN4, SGCA, ITGA1, LAMA2, ITGB3, CACNA2D2, CACNG8,
DAG1, CACNG4, DSC2, CACNA2D4, ACTG1, CACNA2D3, ITGA2B, EMD, ITGA4, SGCB, ITGA9, ITGA5, ACTN2, ITGB6, LEF1, CACNG6, CACNG2, CACNA1D, ITGB8, JUP, ITGA6, DSG2, RYR2, CTNNA2

Exact source: hsa05412
